# KURAMOCHI-ovary

Organism: Homo sapiens
Source: Enrichr library Achilles fitness
Set type: genes whose shRNA knockdown changes the fitness of a cancer cell line more than in other lines
Resource: http://www.broadinstitute.org/achilles

Fitness increased (166):
ABCB5, ABL2, ACSL3, ACVR2B, ADD1, ADORA1, ADPGK, AEBP1, AGPAT3, AKAP10, ALG13, AMDHD1, AMDHD2, ANK1, ATP1A1, ATP5MC3, AXL, BBOX1, BRSK2, CABP1, CAD, CALML3, CBS, CCL26, CD47,
CD79A, CDH7, CELSR1, CHD2, CHRNG, CHST12, CIC, DCLRE1C, DDX27, DLG4, DPF2, DPM2, DPP9, EIF3E, ENO1, ENPP5, ERCC1, ERI1, ETV1, FBN2, FGG, FZD8, GCLC, GIT2, GLS2,
GTF2IRD1, GUK1, HCCS, HOXA4, HRK, HSDL2, HSPA1A, IFT27, IL1B, IL25, IL26, IL9R, INA, INSM1, IRF2BPL, ITGA9, ITPK1, KCNE1, KITLG, KLK15, KLK8, KRT12, KRTAP10-5, LIMK2, LY75,
MECP2, MED16, METTL14, MNT, MTRR, MYO1A, NAT8, NDUFB7, NELL2, NME4, NPC2, NR2F6, NR5A1, NUAK1, OGFOD2, OR2T4, OR6B3, PAF1, PAQR3, PARP10, PCDHGB3, PDE6G, PFN4, PHOX2A, PIK3R1,
PKD2L2, PLA2G7, PLCD3, PLK4, PLXNA4, PMM1, PPIH, PPP2R2A, PRKAR2A, PRR15L, PTEN, PTENP1, PTGER1, PUF60, RAB17, RAB5B, RAPSN, RBP4, RFX1, RGL4, RNASE6, RNASEH2A, RNF130, RNF138, RNF146,
RNF149, ROCK1, S1PR5, SAFB, SCN1A, SCNN1G, SEMA5A, SEMA6D, SLC25A4, SLC34A2, SLC4A9, SLC5A9, SLIT2, STK32C, SUB1, TAOK1, TBC1D2B, TBX3, TCF3, TCN2, TENT4A, THBS1, TLX1, TPCN2, TPM2,
TPST2, TRIM13, TRIM36, TRIM41, TUBG1, TWF2, UBAC2, UBAP2, UMODL1, USP34, USP40, VPS28, XYLT2, YEATS4, ZKSCAN4, ZNF496

Fitness decreased (158):
PHB2, SMARCC1, TMED2, S100A6, ZCCHC9, RICTOR, ITGAV, MED14, METAP1, SNW1, CYP21A1P, VARS1, UBA1, PAX8, BMI1, EGR2, PSMC1, SRSF2, HAUS1, STX19, RNF19B, MUC7, SRSF3, UBC, CADM3,
RAN, PKN3, SULT1C4, DHPS, AGPS, STRN4, CAPZB, INSM2, RBM25, SMC1A, POLR2G, PSMC5, RPAP1, SMARCE1, GLYCTK, NEK2, H4C11, PVR, NCBP2, PSMA4, PSMB3, TRIM51, HNRNPK, MAD2L1, COG2,
HSPD1, NUTF2, NOCT, MAP3K21, POLE, CDK2, PHF23, POLD1, H4C12, NUP205, DCP1B, SMU1, PSMA2, PSMD7, CPB2, LSM6, MLEC, PNPLA5, CTNNBL1, CD7, RAD17, GPN3, LUC7L2, ANXA8, SLC37A1,
KRAS, SNU13, H2AC17, E4F1, EIF5AL1, SRSF1, SRSF7, SMARCA4, MED19, ATP2A2, ABCC3, PDPK1, NUP54, GPX4, BCHE, RPS17, DMRT1, KRR1, RBMX, COMMD3-BMI1, SNRPA1, POLR1F, PSMD12, SPPL2A, SLC29A3,
PSMD3, EIF4E, PSMD2, ATP5F1A, KIF17, ZNF382, NLRP3, HNRNPA3P1, SPR, RUVBL1, BIRC5, ZNF460, COPE, GTF2A1L, HMOX2, TM7SF2, EIF3J, RPA3, IARS2, GPR83, CDC5L, SNRPB, NAA10, PCDHGA5, EIF5A,
PSMD11, NUP153, USP5, POLE2, PPP1R12A, APC, HIPK1, OIP5, RACGAP1, NUP214, RHOT2, PRPF3, EIF4A3, RRM2, CD99, ONECUT1, FAU, TMEM130, OR51F2, WBP11, CCNK, SNRPB2, DDX17, KRTAP23-1, PLAG1,
AIFM1, CDKN1A, SNRPF, ANXA8L1, RALBP1, PIK3CB, PARP14, RBMXL1
